Gene list: Platelet Count
Species: Homo sapiens
Database: Harmonizome dataset dbGAP Gene-Trait Associations
Description: The number of PLATELETS per unit volume in a sample of venous BLOOD. (Experimental Factor Ontology, EFO_0004309)
Set type: trait
Association: gene-trait associations curated from genetic association studies
Measurement: genetic association by data aggregation from genome-wide association and other genetic association studies

Genes (54):
CFAP251, ARHGEF3, JMJD1C, TMCC2, BAK1, BET1L, DNM3, PTPN11, EHD3, TPM4, CD36, ACAD10, PRELID3B, CARMIL1, TPM1, BAD, RNF145, MACROD2, GPC6, NFE2, BCAS3, SGCZ, EYS, PLCB4, SOX5,
MYOF, PARD3B, SLC12A7, RPS6KA2, MIA2, SP140L, PRKN, LRRC4B, NPAS3, NAALADL2, KCNQ1, CNNM1, CAPN9, TRPV4, MRAS, TMEM121B, NELL1, COL24A1, CD109, TRAPPC6B, SLC6A1, SP140, GRIP1, MAK, OSBPL6,
TSG101, SORBS1, CNTN4, RALYL
